H3K27me3 Penis Foreskin Fibroblast Primary Cells
Homo sapiens, Enrichr library Epigenomics Roadmap HM ChIP-seq

Set type: genes marked by a histone modification in a cell type, from ChIP-seq
Resource: http://www.roadmapepigenomics.org/

Genes (1361):
ABCB4, ABHD12B, ACADL, ACAN, ACER2, ACOX2, ACTN2, ADAM12, ADAM19, ADAM30, ADAMTS16, ADAMTS17, ADAMTS19, ADAMTS20, ADARB2, ADCK5, ADCY2, ADCY8, ADCYAP1, ADRA1A, ADRB1, AFF2, AFF3, AGBL4, AGTR1,
AHSP, AJUBA, AK4, AK4P3, AKR7A2, AKR7A3, AKR7L, ALDH1A3, AMN, AMOTL1, AMPD1, AMPD3, ANGPTL6, ANKRD33B, ANKRD34B, ANKRD45, ANKRD55, ANKS1A, ANO2, ANO5, ANPEP, APBB1IP, APBB2, APOF, APOH,
APP, ARAP2, ARF6, ARHGAP26, ARHGAP29, ARHGAP44, ARHGEF18, ARHGEF33, ARHGEF4, ARID4B, ARL4C, ARL5C, ARL8B, ASB16, ASCL1, ASCL4, ASXL3, ATAD3A, ATAD3B, ATAD3C, ATF4, ATG2B, ATP10A, ATP13A2, ATP1B4,
ATP4A, ATP6V1E1, ATP8B1, ATRNL1, ATXN7, AURKC, AUTS2, AVPR1A, AXL, B3GAT1, B3GAT2, B4GALT6, BAALC, BANK1, BBOX1, BCAS1, BCL2, BCL2L10, BDNF, BEST2, BEX1, BEX2, BHLHA15, BHLHE22, BIK,
BIN3, BMF, BOC, BOLL, BORCS8-MEF2B, BPIFB6, BTBD17, BTC, BTG1, BTK, C1QA, C1QTNF4, C1R, C4BPA, C5AR1, C8G, CA11, CA2, CA3, CA6, CA8, CABP7, CACNB2, CACNG3, CACNG4,
CADM1, CADPS, CADPS2, CALB1, CALCA, CALM3, CARD10, CARD11, CARD14, CASKIN2, CASR, CBLN4, CBX3, CCDC102A, CCDC42, CCDC69, CCDC71, CCDC78, CCDC85A, CCDC88B, CCL11, CCL13, CCL18, CCL3, CCL3L1,
CCL3L3, CCL8, CCNA1, CCNY, CCR1, CCR8, CD200R1, CD200R1L, CD24, CD244, CD34, CD38, CD3E, CD55, CD7, CD70, CD72, CD8A, CD9, CDC42EP4, CDCP1, CDH6, CDH7, CDH8, CDHR4,
CDHR5, CDRT4, CDX4, CEACAM1, CEACAM3, CEACAM4, CEACAM5, CEACAM6, CEACAM7, CEBPD, CELA3A, CELA3B, CEP104, CER1, CERS3, CFL1, CFTR, CGN, CHGB, CHID1, CHL1, CHRDL1, CHRFAM7A, CHRNA7, CHRNB4,
CHST8, CHST9, CIB2, CIMIP2A, CITED1, CKB, CKM, CLCN2, CLDN18, CLDN4, CLEC14A, CLEC18A, CLEC18B, CLEC18C, CLK3, CLSTN2, CLVS2, CMAS, CMTM8, CNBP, CNGA3, CNIH2, CNIH3, CNKSR2, CNR1,
CNTN4, CNTN5, CNTNAP2, CNTNAP5, COBL, COCH, COL24A1, COL25A1, COL2A1, COL4A3, COL4A4, COL6A5, COL9A2, COX4I1, COX6B2, CPA3, CPEB2, CPLX2, CPNE2, CPNE4, CPNE8, CPSF4L, CPVL, CR2, CRABP1,
CRCT1, CRH, CRIM1, CRNN, CRYBB3, CSDC2, CSF3R, CSRP3, CST5, CSTL1, CTNND2, CTSF, CTTNBP2, CTXN2, CTXN3, CXCL10, CXCR6, CYP1A2, CYP2A13, CYP2A6, CYP2A7, CYP2J2, CYP2S1, CYP4F22, CYP4F3,
CYP4X1, CYS1, DACH2, DACT2, DAPP1, DBNDD2, DBX2, DCC, DCHS2, DCLK1, DCLK3, DCST1, DCST2, DDX4, DEFB128, DFFB, DGKK, DIRAS2, DKK3, DLGAP1, DLL4, DMRT1, DMRTA1, DMRTA2, DNAH9,
DNAJC13, DNAJC5G, DNASE1L2, DNASE1L3, DNMT3B, DOCK3, DOCK8, DOK5, DOK6, DPEP3, DPP6, DPP8, DRC11, DRD1, DRD5, DSC2, DSC3, DSG2, DUSP22, DUSP5, DUSP6, DYNC1I1, ECHDC2, EDA, EDIL3,
EGF, EGFL6, EGFLAM, EIF4A2, EIF4A3, EIF4E1B, EIF4E3, EIF4G2, ELAVL4, ELL, ELMO1, ELOVL2, EMB, EML6, EMX1, EN2, ENPP4, ENTPD2, ENTPD3, EOMES, EPB41L3, EPB41L4A, EPCAM, EPHA2, EPHA4,
EPHA5, EPHA6, EPHX3, EPN2, EPPK1, EPS8L1, ERBB4, EREG, ESRP2, EVI5, EYA2, F13A1, F2R, F2RL1, FADS2, FADS3, FAM110C, FAM135B, FAM149A, FAM162B, FAM163A, FAM167A, FAM169A, FAM174B, FAM43A,
FAM81A, FANCE, FBLIM1, FBXL8, FBXO16, FBXO32, FBXO40, FCGBP, FERD3L, FGD3, FGF10, FGF13, FGF22, FGF9, FHAD1, FIGLA, FITM1, FLNC, FLT1, FNBP1L, FNDC8, FNDC9, FOSL1, FOXE3, FOXI2,
FOXO1, FOXP2, FOXQ1, FREM2, FREM3, FRG2, FRG2B, FRG2C, FRMD3, FRMD4A, FRMD4B, FRMD5, FRMPD4, FRZB, FSCN2, FZD10, FZD3, FZD5, FZD8, GAB3, GABBR2, GABRA2, GABRA4, GABRB1, GABRB2,
GABRB3, GABRG3, GABRQ, GAD1, GAD2, GADD45A, GALNT13, GALNT3, GALNTL6, GALP, GALR1, GAPDH, GAS2, GATA6, GCM2, GCOM1, GFAP, GFOD1, GFRA3, GFRA4, GGPS1, GGT1, GGT2P, GGT3P, GGTLC1,
GGTLC2, GGTLC3, GHSR, GIP, GIPC2, GJA10, GJA5, GJB1, GKAP1, GLB1L3, GLP2R, GLRA1, GLT1D1, GLUL, GML, GNAS, GOLT1A, GPA33, GPC3, GPC4, GPC5, GPHB5, GPR119, GPR139, GPR143,
GPR146, GPR149, GPR15, GPR153, GPR158, GPR26, GPR35, GPR37, GPR50, GPR61, GPR63, GPR84, GPRC5C, GPRC5D, GPRIN3, GRB14, GREM1, GRHL1, GRIA2, GRIA4, GRID2, GRIK1, GRIN2D, GRIN3A, GRIN3B,
GRM3, GRM5, GRM7, GRM8, GRXCR2, GSC, GSDMD, GSG1L, GSTM4, GUCY1A2, GVINP1, GZMB, GZMH, HAND2, HAPLN1, HCAR2, HCAR3, HCN1, HCN3, HCRTR1, HCRTR2, HDAC9, HDHD3, HECW1, HECW2,
HERC6, HES3, HIVEP3, HMGB4, HMGCLL1, HMX3, HNRNPA0, HNRNPA2B1, HNRNPU, HOGA1, HOMER1, HOOK1, HOXD8, HP, HPCAL4, HPGD, HPR, HPSE, HRH2, HS3ST1, HS3ST2, HS3ST4, HSP90AA1, HSP90AA4P, HSP90AB1,
HSP90AB3P, HTR1A, HTR1B, HTR2C, HTR5A, HTRA1, HYDIN, ID4, IFNA1, IFNA10, IFNA13, IFNA14, IFNA16, IFNA17, IFNA2, IFNA21, IFNA4, IFNA5, IFNA6, IFNA7, IFNA8, IGF1R, IGF2BP2, IGHMBP2, IGLON5,
IGSF11, IGSF23, IGSF9, IKZF1, IL12B, IL16, IL17C, IL17D, IL18RAP, IL1B, IL1R2, IL1RAPL2, IL2RG, IL3, IL36G, ILDR2, INF2, ING2, INPP4B, INPP5J, IQGAP2, IRX3, ITGA5, ITGA8, ITGAX,
ITGB3, ITIH5, ITM2B, ITPRIPL1, JMJD7-PLA2G4B, JSRP1, JUNB, KAZN, KCNA4, KCNAB1, KCNB2, KCNC2, KCND2, KCNH8, KCNJ15, KCNJ3, KCNJ8, KCNK9, KCNMA1, KCNN2, KCNQ3, KCNQ5, KCNS2, KCNV1, KCTD1,
KIAA0040, KIAA1210, KIAA1217, KIAA1549, KIAA1755, KIF26A, KIN, KISS1R, KLF4, KLHDC8A, KLHL10, KLHL17, KLHL23, KLHL31, KLHL33, KLHL34, KLK1, KNG1, KRT6A, KRT6B, KRT6C, KRT84, KRTAP10-1, KRTAP10-10, KRTAP10-11,
KRTAP10-12, KRTAP10-2, KRTAP10-3, KRTAP10-4, KRTAP10-5, KRTAP10-6, KRTAP10-8, KRTAP10-9, L1TD1, LAMA3, LANCL3, LAX1, LDHA, LEFTY1, LGALS3BP, LGALS4, LGR5, LHCGR, LHFPL3, LHFPL4, LIMD2, LIPC, LIPE, LIPG, LMNA,
LMO3, LRFN2, LRFN3, LRFN5, LRG1, LRGUK, LRP2, LRRC1, LRRC14, LRRC30, LRRC38, LRRC3B, LRRC4, LRRN1, LRRTM1, LTC4S, LUZP2, LY75, LY75-CD302, LYG2, MAB21L2, MACF1, MAGEL2, MAGI3, MAK,
MANSC1, MAOB, MAP1B, MAP1LC3A, MAP3K1, MAP3K15, MAP7, MAP7D2, MAPK10, MAPK4, MAST4, MATN2, MBOAT4, MCOLN3, MCTP1, MDFI, MDGA2, MECOM, MEF2B, MEGF10, METTL21C, MFAP5, MFHAS1, MFSD11, MFSD2B,
MICAL3, MIOX, MIR122, MIR124-1, MIR124-2, MIR1249, MIR133B, MIR190B, MIR193A, MIR200B, MIR212, MIR346, MIR369, MIR409, MIR410, MIR412, MKX, MLANA, MMD2, MPZ, MRPL14, MRPL21, MRPS26, MSANTD3-TMEFF1, MSC,
MSL1, MSMB, MT3, MTNR1A, MVD, MX1, MX2, MYADM, MYF5, MYO3A, MYOCD, MYRIP, MYZAP, N4BP3, NAA20, NAALADL1, NANOG, NANOGP1, NANOGP8, NANOS3, NAT1, NAT2, NBEA, NCAM1, NCAM2,
NCOR1, NEBL, NECAB1, NEDD9, NELL1, NES, NETO1, NEUROD4, NHSL2, NID1, NIPAL4, NKAIN2, NKAIN3, NKG7, NKX2-2, NLGN4X, NLGN4Y, NLRC4, NLRP6, NMBR, NMU, NOC2L, NOL4, NOS1, NOS2,
NPB, NPL, NPNT, NPW, NPY, NPY2R, NPY5R, NR0B1, NR2E3, NR3C2, NRCAM, NRG1, NRG3, NRIP2, NRP1, NRXN1, NSUN7, NTF3, NTN3, NTRK2, NUP210, NYAP2, OAS3, OCA2, OCM,
OCM2, OLFML2B, OLIG3, OPRK1, OPTC, OR10A2, OR10A5, OR1N2, OR2AG1, OR2AG2, OR2C1, OR5C1, OR6X1, ORM1, ORM2, OSBP2, OTOP1, P2RY1, PAOX, PAPLN, PARD3B, PARD6B, PARD6G, PARM1, PARP8,
PAX1, PCDH17, PCDH19, PCDH7, PCDH8, PCDHA1, PCDHAC1, PCDHAC2, PCDHB1, PCDHGA1, PCDHGA11, PCDHGC4, PCF11, PCK2, PCSK1, PDCL2, PDE10A, PDE1C, PDE3A, PDE3B, PDE4B, PDE6G, PDE9A, PDLIM3, PDPN,
PDZRN4, PEG3, PELI2, PENK, PEX5L, PFKFB2, PGA3, PGA4, PGA5, PGAM2, PGF, PGLYRP2, PGLYRP3, PGM5, PGR, PILRB, PIP5K1B, PKHD1L1, PKIA, PKP2, PLA2G4B, PLBD1, PLCXD3, PLD5, PLEC,
PLEKHG5, PLEKHG6, PLXDC2, PNMA3, PNMT, POLE, POLR2M, POM121L2, POMC, PON1, POU3F2, POU4F3, PPARG, PPFIA2, PPM1J, PPM1N, PPP1R2, PPP1R26, PPP1R2B, PPP1R2P1, PRDM7, PRDM9, PRIMA1, PRKAB2, PRKCB,
PROKR2, PROX2, PRR23A, PRR23B, PRR23C, PRR5, PRRG3, PRRG4, PRSS1, PRSS2, PRSS3, PRSS38, PRSS3P2, PRSS55, PRTG, PRTN3, PRX, PSAPL1, PSG1, PSG3, PSG4, PSG6, PSG7, PSG8, PSG9,
PSMA1, PSMB11, PTCH2, PTCHD1, PTCHD3, PTGFRN, PTGS1, PTH1R, PTH2R, PTPRD, PTPRE, PTPRJ, PTPRN2, PTPRR, PTPRT, PTPRZ1, PURG, PXMP2, QPRT, QRFPR, RAB15, RAB19, RAB39A, RAB3C, RAD23B,
RAG1, RAI14, RAI2, RALYL, RASL11A, RASSF2, RB1CC1, RBFOX1, RBM44, RBM46, RBMXL2, RCAN2, REC8, RECQL4, REEP5, RELN, RERG, RFPL1, RFPL2, RFPL3, RFPL4A, RFPL4AL1, RFX6, RGL3, RGR,
RGS11, RGS6, RHBDL2, RHCE, RHD, RHOB, RIC3, RIMS1, RINL, RIPPLY2, RLN3, RNASE10, RNASE2, RNASE3, RNF122, RNF125, RNF186, RNF207, RNF224, ROBO1, RPL13, RPL27A, RPP25, RPS21, RPS6KA2,
RPS6KL1, RSPO2, RTN1, RTN4, RTN4RL2, RUFY2, RUNDC3B, RYR2, S100A16, S100Z, S1PR2, SAA1, SAA2, SAA4, SACK1B, SAFB, SAFB2, SCG3, SCIN, SCN1B, SCN4B, SCN7A, SCUBE2, SCUBE3, SDK2,
SDSL, SELENBP1, SEMA4B, SEMA4D, SEMA4G, SEMA6D, SEMA7A, SEMG1, SEMG2, SERBP1, SERPINA5, SERPINB13, SERPINB7, SERPINC1, SEZ6L, SFPQ, SFRP2, SFSWAP, SGCZ, SGPP1, SGSH, SH2B3, SH3BGRL2, SH3GL3, SHCBP1L,
SHISA2, SHISA6, SHROOM2, SIGLEC10, SIGLEC11, SIGLEC14, SIGLEC16, SIGLEC5, SIRAL2, SLAIN1, SLC13A4, SLC15A1, SLC16A12, SLC16A3, SLC16A6, SLC1A2, SLC1A7, SLC20A1, SLC22A3, SLC24A5, SLC26A11, SLC2A14, SLC2A3, SLC34A2, SLC35F1,
SLC35F3, SLC35G3, SLC35G4, SLC35G5, SLC35G6, SLC36A2, SLC37A2, SLC40A1, SLC43A1, SLC4A10, SLC4A11, SLC4A4, SLC4A8, SLC5A10, SLC5A11, SLC5A2, SLC5A7, SLC67A2, SLC6A11, SLC7A14, SLC7A9, SLCO3A1, SLIT2, SLN, SMAD3,
SMOC1, SMOC2, SMOX, SNCA, SNCB, SNTG1, SNTG2, SNX22, SNX31, SOCS2, SORCS1, SORCS2, SORCS3, SOWAHD, SOX18, SOX2, SOX3, SOX30, SOX5, SP8, SPACA1, SPDYE4, SPHKAP, SPOCK3, SPRED2,
SPRY4, SPTB, SPTSSB, SPZ1, SRGAP3, SRPRB, SRRM4, SRSF12, SRSF2, SRY, ST13, ST13P4, ST13P5, ST6GALNAC5, ST8SIA1, ST8SIA2, ST8SIA4, STAC, STAU2, STC1, STK32A, STK32B, STK33, STMN2, STOX2,
STRA8, STUB1, STXBP5L, SULT1A1, SULT1A2, SULT1A3, SULT1A4, SUSD1, SV2B, SV2C, SYBU, SYCE1, SYCP1, SYK, SYNE2, SYNPO, SYNPR, SYT10, SYT12, SYT13, TAC1, TACC2, TACR1, TAF11, TAOK3,
TAS2R40, TBC1D14, TBL1X, TBL1Y, TBPL2, TBX18, TCAM1P, TCEAL3, TCEAL5, TCERG1L, TCF7L1, TCL1A, TDRD9, TEKT1, TEKT2, TEKTL1, TERF2IP, TEX10, TEX12, TF, TFAP2A, TFF2, TG, TGFA, TGFB1,
TGFB3, TGFBI, TGM3, THOC7, THY1, TIPARP, TLE2, TLL1, TMC4, TMC5, TMC8, TMEFF1, TMEFF2, TMEM132C, TMEM132D, TMEM145, TMEM150B, TMEM163, TMEM170B, TMEM176B, TMEM196, TMEM221, TMEM229A, TMEM233, TMEM242,
TMEM25, TMEM52, TMEM63B, TMEM72, TMEM86B, TMPRSS12, TMPRSS13, TMPRSS3, TMSB10, TNFRSF10A, TNFRSF10B, TNFRSF10C, TNFRSF10D, TNFSF8, TNNC2, TNS4, TOX2, TOX3, TPM1, TPSAB1, TPSB2, TRADD, TRAF7, TRHDE, TRIL,
TRIM15, TRIM58, TRPA1, TRPV2, TSC22D2, TSEN54, TSGA13, TSHZ2, TSLP, TSPAN33, TSPYL1, TSPYL6, TSSK1A, TSSK1B, TSSK3, TSSK6, TTC22, TTC34, TTC7B, TTL, TTPA, TUB, TUBB2A, TUBB4A, TULP1,
TWIST2, TXNDC2, TYMP, UBE2Q2, UCN3, UCP3, UNC5D, UNC80, UPK1B, VAMP3, VASH1, VASH2, VAT1L, VIPR2, VLDLR, VSIG10L, VSNL1, VSTM5, VTN, VWA3B, VWC2, WASH2P, WASH3P, WASH4P, WASH6P,
WASHC1, WDFY1, WDR20, WDR43, WDR64, WEE2, WFDC10A, WFDC10B, WFIKKN1, WIF1, WNT1, WNT2, WNT5A, WNT8B, WRN, WSCD1, WSCD2, XKR4, XPNPEP3, YAP1, YPEL4, ZBTB42, ZDHHC11, ZDHHC11B, ZFP37,
ZFPM2, ZIC3, ZMAT4, ZNF385B, ZNF454, ZNF574, ZNF703, ZNF804B, ZNFX1, ZNRF2, ZSCAN4
